# acrania

Organism: Mus musculus (genes given as human orthologs)
Source: Harmonizome dataset MPO Gene-Phenotype Associations
Set type: phenotype
Association: gene-phenotype associations from phenotyping studies of knockout mice
Measurement: association by various assays depending on phenotype

Genes (9):
ALX1 APC HHAT HIC1 LMO4 MARCKS SCUBE1 TCOF1 TFAP2A

Link: http://www.informatics.jax.org/searches/Phat.cgi?id=MP:0003104
